Compound: HARMINE
Species: Homo sapiens
Database: DSigDB
Evidence: text mining of abstracts

Genes named with it (5):
- CDT1 (chromatin licensing and DNA replication factor 1): PMID 23062361, 19548284, 23999162, 23999162, 23999162
- CYP2C8 (cytochrome P450 family 2 subfamily C member 8): PMID 23509697, 21976621, 21433154, 19941261, 19941261, 22001777
- DYRK1A (dual specificity tyrosine phosphorylation regulated kinase 1A): PMID 22770529, 22252917, 21126318, 21573099, 23360763, 21185805
- MAOA (monoamine oxidase A): PMID 23197705, 20439828, 21810646, 21183355, 24898155, 23403377
- MAOB (monoamine oxidase B): PMID 20439828, 20810002, 21810646, 21183355, 21183355, 23569990
